Transcription factor: EN1 (engrailed homeobox 1)
Species: Homo sapiens
Database: TFLink, small- and large-scale evidence

Targets (1):
- UTRN (utrophin)
